Small GTP-binding protein domain
Caenorhabditis elegans, WormEnrichr library InterPro Domains 2019

Set type: genes whose proteins contain a domain or belong to a family

Genes (30):
evl-20, warf-1, arl-3, ran-1, arl-1, arc-1, eef-2, cdc-42, gfm-1, rab-11.1, arl-6, rap-1, rab-28, rho-1, rsef-1, ced-10, rab-10, arf-1, nog-1, rac-2, rab-6.1, let-60, rab-6.2, rab-33, rab-3,
rheb-1, kbrl-1, drn-1, arl-5, rab-18
